microRNA set: Interleukin-3 Interleukin-5 and GM-CSF signaling
Species: Homo sapiens
Database: miEAA, miRPathDB Reactome mature

microRNAs (14):
hsa-miR-1255a, hsa-miR-1255b-5p, hsa-miR-126-3p, hsa-miR-218-1-3p, hsa-miR-22-3p, hsa-miR-23b-3p, hsa-miR-31-3p, hsa-miR-3127-5p, hsa-miR-4643, hsa-miR-503-3p, hsa-miR-541-5p, hsa-miR-6744-5p, hsa-miR-6834-5p, hsa-miR-7973
